# Pentetic acid

Organism: Homo sapiens
Source: DSigDB
Evidence: approved drug, ChEMBL activity

Targets (2):
- GMNN (geminin DNA replication inhibitor): Potency 23715.0 nM
- KDM4E (lysine demethylase 4E): Potency 6309.6 nM
